# AHCTF1 (AT-hook containing transcription factor 1)

Organism: Homo sapiens
Source: ChEA3 tissue library, urinary
Content: genes co-expressed with the factor in samples of this tissue

Co-expressed genes (300):
MIA3 RAB3GAP2 ATR TMEM39A OPA1 PDS5A PIK3R4 CAMSAP2 MYNN ZBTB38 NFXL1 ALS2 GORAB ZC3H11A GPR75 RP11-488L18.4 BLZF1 MFN1 RP11-366M4.11 RPS6KC1 FASTKD2 RPE EDEM3 ZBTB41 UBA6
UTP25 WDR35 KPNA4 FAM20B GFPT1 TBL1XR1 SLC10A7 ZBTB11 TPR RALGPS2 CDV3 SELENOI RYK SP3 ATP13A3 SMARCAD1 PAK2 DHX15 TASOR MARCHF7 U2SURP ASXL2 WDFY1 ETAA1 GNPDA2
PIKFYVE RP11-244H3.4 USO1 TAF1A GSK3B NAA50 ACAP2 LIN54 CLOCK CDC73 ASTE1 NEMP2 DCAF17 ODR4 SUCO ZNF721 FRYL FOXN2 SOAT1 GPR156 NBN VRK2 CENPC RASA2 RP11-177C12.1
UHMK1 SLC30A1 PMS1 CRYBG3 TIGD2 ARMC8 AGFG1 UTP20 RASAL2 R3HCC1L RGPD8 RP11-767N6.2 SEC24B NBPF2P DCUN1D1 ACSL3 GSTCD ANKRD28 ZNF197 EXOC1 RPL23AP92 MAP3K2 USP24 MIS18BP1 ZNF644
BCHE GUF1 BTBD8 AK5 UGGT1 ECT2 QSER1 AC026348.1 NECTIN3 ATP2C1 WDR75 ABCA11P STRN DDI2 GPD2 USP13 RP11-216N14.7 OR3A2 MFSD8 TMPPE SLC30A6 WDR26 CNST LRP12 ARB2BP
TTC13 ZMYM1 EXOC8 CLDN1 ELOVL6 KPNA1 RP11-381E24.4 CCDC14 NCKAP1 METAP1 B3GALNT2 TOPBP1 MYSM1 ALMS1 TTC27 FBXO45 LARP1B HEATR5B GOLGB1 CNOT1 SOCS5 SLC25A24 STT3B AC021106.1 LRP8
CCDC39 PKN2 HEATR1 ZZZ3 DHX36 LAMC1 SMC6 ZC3HAV1L GGNBP1 HLTF AURKAP1 RMP64 GMPS NEK7 SLC4A7 TTI1 NBEAL1 ELK4 RP11-381E24.1 TADA1 ORC2 EIF2A TRMT13 NAP1L4P1 OR3A1
VPS8 RP4-730K3.3 PRRC2C XPR1 OR1AC1P PLCH1 STAG1 UBASH3B SETD2 AC242988.1 SLC38A1 ZBED6 FTH1P24 HNRNPA1P59 OTUD4 CCDC18 POLR2B RP11-378J18.6 SPICE1 RANBP2 YOD1 GTF3C3 BMP2K PPP4R3B ITCH
RP11-526D8.11 LRPPRC PIK3CA PSME4 LNPK SPCS3 TFRC ZNF148 SF3B1 EREG RP11-57B24.1 LDHAP2 YEATS2 EFCAB7 FGD6 CCDC93 COPB2 RP11-432B6.1 PDCD10 DNAJB14 IBTK FKTN TBC1D23 TOMM70 SIKE1
DNAJC13 SLF2 TEC RP11-568G11.4 PTTG1P1 AC007279.2 FIGN EEF1A1P32 CENPF ADSS2 ZNF654 RP11-553D4.2 CCNT2 TMEM14EP WDR5B HENMT1 AC159540.14 FUBP1 KCTD3 ZNF35 KIF14 ACKR4 AC090945.1 PP2D1 BOD1L1
SMC4 TNIK RP11-201O14.1 GEN1 RBM45 APPL1 RP1-39G22.4 HSPBAP1 ELOCP19 ATP11B PRKD3 AC005517.3 ZNF852 RP11-608O8.2 RP11-479F13.1 ZDHHC23 MPZL1 ROCK2 PLK4 RP11-46A10.8 ANAPC1 RP11-537E18.1 TANK CD46 BRWD3
COG5 NCBP1 GOLGA4 GPSM2 USP34 GPR52 CIP2A RP11-586E1.1 AC005042.2 UBA3 CENPE HAUS6 PRKCI PTPN4 RPL7L1P10 SMYD3 TRAPPC11 RP11-814E24.3 ZNF697 RP1-224A6.8 RP11-723O4.6 LRRC39 ATF2 NOL8 C3orf49
